# PMC6490878-pbio.3000228.s022.xlsx-S12 Table PI3K-AKT-References AKT1

Organism: Homo sapiens
Source: Enrichr library Rummagene kinases
Set type: gene sets mined from supplementary tables of open-access papers
Resource: https://rummagene.com/

Genes (33):
PIK3C3 NFKBIA IGF1R PIK3CA NFKB2 CHUK IKBKB PIK3R4 PIK3C2A GSK3B FOXO6 PDK3 PIK3CD IKBKE REL IRS1 PIK3R5 PIK3CG RELB PTEN IKBKG AKT2 PIK3R1 NFKBIB AKT1
PIK3R6 PIK3R3 PIK3C2B PDK2 NFKB1 MNX1 PDK1 RELA

Study: PMC6490878
